# cysteine-type carboxypeptidase activity

Organism: Rattus norvegicus
Source: Gene Ontology annotations
Aspect: molecular function
Evidence codes: EXP inferred from experiment; IBA biological aspect of ancestor; IEA electronic annotation; ISO sequence orthology

Catalysis of the hydrolysis of a single C-terminal amino acid residue from a polypeptide chain by a mechanism in which the sulfhydryl group of a cysteine residue at the active center acts as a nucleophile.

Genes annotated directly (4):
- Ctsz (cathepsin Z): enables, EXP PMID:10615013; EXP PMID:12553736; IEA; ISO
- Mindy2 (MINDY lysine 48 deubiquitinase 2): enables, ISO
- Ctsl (cathepsin L): enables, ISO
- Mindy1 (MINDY lysine 48 deubiquitinase 1): enables, IBA; IEA; ISO

Identifier: GO:0016807
Parent terms: is a carboxypeptidase activity; is a cysteine-type exopeptidase activity
